Pseudoderopeltis flavescens: curated Gene Ontology annotations
Source: UniProt-GOA
Evidence codes: EXP inferred from experiment

extracellular region (cellular component, GO:0005576)
- P84377 (Periviscerokinin-2.1): located in, EXP PMID:15626499
